Organism: Homo sapiens
Source: Probes & Drugs

Targets (6):
- ALDH1A1 (aldehyde dehydrogenase 1 family member A1): biochemical pActivity 4.62
- GAA (alpha glucosidase): biochemical pActivity 4.65
- KMT2A (lysine methyltransferase 2A): biochemical pActivity 5.1
- MAPT (microtubule associated protein tau): biochemical pActivity 4.9
- MEN1 (menin 1): biochemical pActivity 5.1
- RORC (RAR related orphan receptor C): biochemical pActivity 6.2

Compound: PD232796
